Organism: Homo sapiens
Source: ChEA3 tissue library, ovary
Content: genes co-expressed with the factor in samples of this tissue

Co-expressed genes (300):
MEX3A, LRRTM1, MAML3, CHERP, WIZ, CRTC1, CBX2, ARHGEF17, FOXP4, FAM171A2, CLIP3, ZNF358, ZNF687, NOTCH3, PAX8, ZBTB12, CASKIN2, RAB11B, TBC1D16, RASSF10, VASN, FBN3, TSC2, EFS, BMP7,
ALPL, TUBB4A, LHX1, DVL3, GPRC5B, CXXC5, PTPN23, TRIL, MED12, IRF2BPL, CRAMP1, RTN4R, TCF7L1, ASPNAT, EFNA2, PHC1P1, SALL2, MAGED4, PDK2, GLIS2, B4GALNT4, ST8SIA2, FZD2, MED26, PTBP1P,
CTXN1, CADM4, EHMT2, TNRC18, CAMSAP3, PYY, PCGF2, ISYNA1, SETD1A, GFOD3P, ZNF703, AXIN2, LRP4, LAMB2, NR2F6, BRD4, NACAD, CCDC71, TMEM59L, AC007192.4, TNNI1, ZMIZ1, NR5A1, RAB11FIP4, EPN3,
INTS1, SOX12, AKAP8L, PKN1, PLXNB1, EMX2, CIZ1, AHDC1, MACROH2A2, VANGL2, UBQLN4, FGFRL1, RAB40C, ARMC5, JUP, MAFIP, ZNF786, CILP2, WDR6, ZMYM3, TTYH2, MTCL2, LSM14B, FAM181A, ABHD8,
PPP1R13B, DNAAF5, POMGNT2, SLC7A8, GOLGA2P8, APCDD1, ZNF142, ZIC1, NCOR2, SAMD11, HCFC1, MMP23A, RPTOR, AMOT, EXOC7, RFX1, TRO, SPSB3, ROR2, KCNJ12, TTYH3, CDC42EP4, TCEA2, FAAP100, PCDHB12,
LRRC4B, UPF1, MAPK8IP3, DLX3, TMEM94, LARGE2, RNF43, ATP13A1, IGSF8, NUMA1, SLC26A10P, POU6F2, ZHX2, ALK, NISCH, PKD1P6, PLXND1, PPY, AL034550.1, CPXM1, MXRA5Y, DIPK1B, RBM38, DNMT3A, CLSTN1,
C19orf44, LRPAP1, EPHB4, HS6ST1, AC012358.4, CASKIN1, CENPVL1, RP11-141O19.1, LOXL3, FOXD4, ACVR1B, RNF26, MIR1915HG, CCDC78, TMEM132E, WFS1, MCM2, ZIC4, KLHL14, PTPRS, CDC5L, PCDH8, ERF, IFT140, ARX,
TRRAP, GTF3C1, MIB2, PKD1P1, FAM43A, MFAP2, TTC28, NT5DC2, WNT7A, CD276, GRK1, CABLES2, C1QL4, SEC16A, CLDN5, DMWD, EIF4HP1, USP22, ZER1, ARNT2, SYNGAP1, BTBD2, OGFOD3, ALX4, MATN4,
GIPC1, HS3ST6, PRKAR1B, RUSF1, MVB12B, ZBED3, ZNF618, FLRT1, DDR1, PRR12, NRARP, SCAP, CASTOR2, NRXN2, VAX2, GAL3ST3, WDR24, ZNF316, FIZ1, RPL5P7, LDB1, NPHP4, SNHG33, ELOA3P, CENPVL3,
SLC35H1, BCL9, ZNF362, IRF2BP1, ADGRL1, RP11-697E2.12, FZD1, FEN1P1, RP3-486I3.4, GPR137, SLIT1, CAD, RBMXL3, MAG, SIX5, MGRN1, GOLGA2P7, IGFBP2, AGBL5, IP6K1, MXRA8, ZNF71, PIK3R2, ZNF425, CLDN3,
NCK2, RP11-274M17.1, CRLF1, CTD-2105E13.6, NTN3, CD248, LRIG1, PAK4, IGLV3-30, OR7E86P, TEAD2, RP11-1212A22.1, VPS37D, BAIAP3, ZNF282, HS6ST1P1, UNC5B, KCNH2, PJA1, PRSS50, SUMO1P3, SCARF2, TMEM119, TNPO2, GDF11,
EFEMP2, PIGQ, SIN3B, GAS1, ULK1, OPN4, PTOV1, LTBP3, FOXD4L1, HDAC7, ZNF497, ZNF768, CTNNA2, SRSF1P1, CHTF18, RP11-496I2.7, ZNF512B, CACNA2D2, ZBTB45P1, NTHL1, GLI2, WDR86, ST6GALNAC2, ITM2C, ATN1

Transcription factor: ZNF853 (zinc finger protein 853)
